Organism: Homo sapiens
Source: miEAA, miRPathDB GO Biological process mature

microRNAs (16):
hsa-miR-1-3p, hsa-miR-124-3p, hsa-miR-1249-3p, hsa-miR-126-3p, hsa-miR-133a-3p, hsa-miR-133b, hsa-miR-135a-5p, hsa-miR-145-5p, hsa-miR-146a-5p, hsa-miR-184, hsa-miR-200c-3p, hsa-miR-21-5p, hsa-miR-34a-5p, hsa-miR-574-3p, hsa-miR-625-3p, hsa-miR-9-5p

microRNA set: protein localization to plasma membrane
